ZNF341 human tf ARCHS4 coexpression
Homo sapiens, Enrichr library ARCHS4 TFs Coexp

Set type: genes whose expression correlates most with the named gene across public RNA-seq samples
Resource: http://amp.pharm.mssm.edu/archs4

Genes (299):
ARPC3, GPR137B, DZANK1, RP13-130D24.1, MUSK, ZNF98, SCN11A, SLC25A32, TRIM73, BCKDK, RPS15AP40, SLC26A8, ARL2BP, SMIM13, SETP4, ORAI2, TRAJ12, MTRF1L, CTB-167G5.6, RP11-271C24.3, NFS1, R3HDM2, MGC2752, BCO2, ZMYND19,
TTC1, NEMF, ENPP7P11, AC093716.1, C1orf167, DPY19L1P1, NLK, IMPDH1P6, ZNF667, LRRC18, SMAD2, USP26, DUX4L50, SNX15, SUB1P1, CTD-2207O23.12, CLN3, CHP1, ELL2, ADAM5, RP11-460G11.2, CALHM5, RP11-177A2.5, TSPAN31, RP11-34P1.4,
BNC2, GOLGA8S, CAPN12, EPB41L1, ARPIN, AKIRIN2, PRDM2, CCDC122, PPFIBP2, PLA2G15, RP11-484L7.2, NPAP1, ROCK1, SIRT7, NEK5, TRPV3, RP11-680L20.1, RNF144B, FBXW11P1, BPIFA2, ELL, SMIM35, KIN, NPIPA1, VPS4A,
SHKBP1, RP11-112N19.2, ACTBP6, SHFL, AC074367.1, MRPS21P3, POLR3F, NPIPP1, HHATL, NAGPA, SFI1, LRRC59, SUB1P4, RP11-488L18.3, DHCR7, SPATS2L, RP11-386I23.1, PRKACA, NXPE3, TRIM72, NUGGC, NPIPA7, ZNF658, RP11-301G23.1, THUMPD2,
NPFFR1, ZC3H11B, C2CD3, RP11-526A4.1, NPM1P41, RNF216, TNNI1, ZNF326, EFCAB11, TBPL1, SEMA4F, CCT5P1, PLAAT3, SETP14, MARCKS, SELENOK, CUEDC2, TTC34, RP11-333E13.4, CDC42EP1, TIMM17B, SNX18P9, CTC-543D15.1, CSDC2, ENPP7P1,
CTC-455F18.3, RP11-23J9.6, F2RL3, RP11-339B9.1, RRP15, AP4S1, USP36, TMSB10P2, RP11-235D19.4, ORC6, EXOC3L2, VPS26BP1, TYW3, TEX13D, DRC8, ARL16, RGN, ACOT9, CH507-9B2.3, ATP1A4, SLC22A20P, RP11-169L17.3, ZNF124, EGLN3, DNAJC21,
SPIDR, ZNF674, TRAPPC3L, KRT18P63, RP3-465N24.5, TSGA13, NUDT6, ZMAT3, SNTB1, SPATS2, SETP2, EFCAB5, MTMR12, GRWD1, ARSJ, RPL31P52, RP1-217P22.2, GHDC, PCSK7, UPB1, GRB2, RP11-204C16.4, RP11-420K14.2, EMC6, ACBD7,
REV1, UHRF2, PRR5, SHISAL1, RP11-648O15.1, NMNAT1, PRKAB1, HAUS6P1, TMEM41A, PODNL1, IST1, SLC25A45, CC2D1B, RP11-739N20.3, CEACAM22P, HOMER2, MEFV, RASGRP4, OR2A9P, ZNF500, MFN2, WHAMM, ZNF658B, NUDT4P2, NUDT4B,
MYL10, PSMC1P9, SLX9, RP11-530N7.2, RTKN2, MTLN, CFL1P5, PIH1D2, OXER1, SLC35E3, KPNA5, TLCD2, ZNF286B, TEN1-CDK3, RP5-882O7.4, S100A16, MANSC1, RP11-195C7.3, RP11-497H16.7, ZWILCH, KLHL30, VSTM4, RP11-756P10.3, FMNL3, DAND5,
RP11-597G23.1, NDUFA11, AC000041.8, ZC3H11A, MTMR1, ANKRD40, ZNF830, C5AR2, RRP8, SNRPEP3, OPA3, LIMK2, CH17-472G23.2, RP11-400K9.1, SNRPEP5, SLC35B3, SLC24A4, RP11-307A17.2, ZNF132, CTD-2265D6.2, ZNF629, NAALADL2, OR7A19P, MTCO3P39, RGSL1,
FAM131B, AP000343.1, C19orf18, LILRA5, FBXO16, HERC2P8, EIF4BP5, SNX33, HSPB2, ZNF286A, RP11-284B18.3, YWHAZP6, BORCS5, DUSP13B, GLIS2, FAM43A, SETD7, BLACE, AC092651.1, RP11-93M12.1, RP11-315D13.1, GOSR1, EEF1GP8, RP11-529H20.3, TXNRD2,
RP1-140J1.4, PRDX6, TMCO6, SIAH2, BTBD9, NPAP1P2, EFCAB3, TTC4P1, SULT1A2, KLHL36, PTK6, GVQW1, IPO8, ENO3, VPS9D1, PLIN5, PEX1, TIPARP, SNX18P8, HOXB7, PDE12, RP11-184J23.2, MRPL27, RPS6KA5
